# PMC10206047-Table1.XLSX-Sheet1-BACH2 BACH2

Organism: Homo sapiens
Source: Enrichr library Rummagene transcription factors
Set type: gene sets mined from supplementary tables of open-access papers
Resource: https://rummagene.com/

Genes (36):
- CD68 (CD68 molecule)
- CXCR2 (C-X-C motif chemokine receptor 2)
- DAPK2 (death associated protein kinase 2)
- EGR3 (early growth response 3)
- GZMA (granzyme A)
- INPP5F (inositol polyphosphate-5-phosphatase F)
- KIF11 (kinesin family member 11)
- KIR2DL1 (killer cell immunoglobulin like receptor, two Ig domains and long cytoplasmic tail 1)
- KIR2DL2 (killer cell immunoglobulin like receptor, two Ig domains and long cytoplasmic tail 2)
- KIR2DL3 (killer cell immunoglobulin like receptor, two Ig domains and long cytoplasmic tail 3)
- KIR2DL4 (killer cell immunoglobulin like receptor, two Ig domains and long cytoplasmic tail 4)
- KIR2DL5A (killer cell immunoglobulin like receptor, two Ig domains and long cytoplasmic tail 5A)
- KIR2DL5B (killer cell immunoglobulin like receptor, two Ig domains and long cytoplasmic tail 5B)
- KIR2DP1 (killer cell immunoglobulin like receptor, two Ig domains pseudogene 1)
- KIR2DS1 (killer cell immunoglobulin like receptor, two Ig domains and short cytoplasmic tail 1)
- KIR2DS2 (killer cell immunoglobulin like receptor, two Ig domains and short cytoplasmic tail 2)
- KIR2DS3 (killer cell immunoglobulin like receptor, two Ig domains and short cytoplasmic tail 3)
- KIR2DS4 (killer cell immunoglobulin like receptor, two Ig domains and short cytoplasmic tail 4 (gene/pseudogene))
- KIR2DS5 (killer cell immunoglobulin like receptor, two Ig domains and short cytoplasmic tail 5)
- KIR3DL1 (killer cell immunoglobulin like receptor, three Ig domains and long cytoplasmic tail 1)
- KIR3DL2 (killer cell immunoglobulin like receptor, three Ig domains and long cytoplasmic tail 2)
- KIR3DL3 (killer cell immunoglobulin like receptor, three Ig domains and long cytoplasmic tail 3)
- KIR3DP1 (killer cell immunoglobulin like receptor, three Ig domains pseudogene 1)
- KIR3DS1 (killer cell immunoglobulin like receptor, three Ig domains and short cytoplasmic tail 1)
- KLRG1 (killer cell lectin like receptor G1)
- KRT80 (keratin 80)
- MMP15 (matrix metallopeptidase 15)
- NOS2 (nitric oxide synthase 2)
- PLEK (pleckstrin)
- PSAP (prosaposin)
- RNASE2 (ribonuclease A family member 2)
- RNASE3 (ribonuclease A family member 3)
- RNF125 (ring finger protein 125)
- SYNM (synemin)
- TNIP2 (TNFAIP3 interacting protein 2)
- TXNIP (thioredoxin interacting protein)

Study: PMC10206047
